Gene list: lab
Species: Homo sapiens
Database: Harmonizome dataset GeneRIF Biological Term Annotations
Set type: biological term
Association: gene-biological term associations from literature-supported statements describing functions of genes
Measurement: association by literature curation

Genes (8):
- ARNT (aryl hydrocarbon receptor nuclear translocator)
- CNGB3 (cyclic nucleotide gated channel subunit beta 3)
- HIF1A (hypoxia inducible factor 1 subunit alpha)
- IL4 (interleukin 4)
- LAT (linker for activation of T cells)
- LAT2 (linker for activation of T cells family member 2)
- PLCG1 (phospholipase C gamma 1)
- VEGFA (vascular endothelial growth factor A)
